ovarian dysgenesis 7
Drosophila melanogaster, Alliance of Genome Resources disease annotations

A 46 XX gonadal dysgenesis that has material basis in homozygous mutation in the MRPS22 gene on chromosome 3q23.

Identifier: DOID:0080499
Synonyms: ODG7
Parent terms: is a autosomal recessive disease; is a 46 XX gonadal dysgenesis
Evidence codes: IEA electronic annotation

Associated genes (1):
- mRpS22 (mitochondrial ribosomal protein S22): implicated via orthology, IEA based on MRPS22 (Hsa)
